GO term: mercury ion transport
Species: Canis lupus familiaris
Database: Gene Ontology annotations
Description: The directed movement of mercury (Hg) ions into, out of or within a cell, or between cells, by means of some agent such as a transporter or pore.
Identifier: GO:0015694
Synonyms: mercury transport
Parent terms: is a transition metal ion transport; is a monoatomic cation transmembrane transport; part of detoxification of mercury ion
Aspect: biological process
Evidence codes: IEA electronic annotation

Genes annotated directly (1):
- SLC39A8 (solute carrier family 39 member 8): involved in, IEA
